Organism: Homo sapiens
Source: Enrichr library DisGeNET
Set type: genes associated with a disease
Resource: https://www.disgenet.org

Genes (18):
NOTCH1, LBR, NSD2, NELFA, DOCK6, HSPG2, UBR1, ALX4, LETM1, COL18A1, DLL4, EOGT, BMS1, GRIP1, RBPJ, FREM2, FRAS1, ARHGAP31

Set: Calvarial defect
